# Reversal of alkylation damage by DNA dioxygenases

Organism: Rattus norvegicus
Source: Reactome, Enrichment Map gene sets
Note: members projected from human orthologs

Genes (2):
Fto, Alkbh5

Identifier: 10186765
